Organism: Homo sapiens
Source: Harmonizome dataset CCLE Cell Line Gene Expression Profiles
Set type: cell line
Association: gene-cell line associations by differential expression of gene across cell lines
Measurement: gene expression by microarray

High expression (872):
IGHV3-72, APBB1IP, FPGS, MRTFA, TTC38, ROPN1L, SNCB, SPATA9, SPAG6, LSP1, MPEG1, VPREB1, LIMD2, HCFC1, IRF2, RUNX2, GPRIN1, ASF1B, RCSD1, CNPPD1, LDLRAP1, RNF220, PDE4A, BCAS4, PLXNC1,
TCL1A, APOBEC3C, PPP1R9B, SUV39H1, UBTF, MCM2, CTC1, ORAI3, CHERP, PSD4, DYSF, SF1, MCM5, UBASH3B, GINS3, PAX5, MRAP, TP53, HLA-DMB, ICOSLG, CCM2, CDPF1, DCAF12, CDKN2D, CTBP1,
H2AX, HIC1, LPAR5, PTPRCAP, IGLV4-3, PNMA8B, FRMPD1, KDM8, UBAC2-AS1, GRK2, PAOX, CCNF, PTBP1, RAD51, ANXA2R, RBM14, LRRC8C-DT, GMIP, ZBTB45, CCDC97, AKNA, NOP53, PFKL, CPSF7, DAGLB,
POLA2, CLIP2, SASH3, CDK9, DNAJC4, NUMA1, TCF3, ADGRE3, CNN2, MAD2L2, EIPR1, CCAR2, PTK2B, ZNF672, POLDIP3, RBM22, INPP5D, RUSF1, PLCH1, LTK, TINF2, CIDEB, HLA-DOA, CDCA5, MTUS2,
CLEC4A, HOXA11-AS, RFX1, NFKB1, WAS, NIBAN3, CCND3, DRAXIN, LAT2, ZC3H18, PCBP1, SPIB, MID1IP1, SH2D3C, SBF1, NCR3, IGHV1-2, TOP3B, NPPC, GTPBP1, PPP1R18, HOXA10, PRKD2, PYM1, WASF2,
TUBB, DENND6B, GEMIN4, UBA7, QRSL1, FGD3, NCAPD2, DIRAS1, NOTCH1, COL19A1, FCMR, SORBS3, ZHX2, RHOA, CPNE2, SMARCB1, SKIDA1, RAB37, SLC7A3, KCNJ2-AS1, MYO18B, KCNK12, SMPD2, TTC9C, MUM1,
PCDH10, E2F2, IRGM, CD19, PATZ1, DIAPH1, GRK6, CYBC1, SPOUT1, ARFGAP2, FLJ32255, CARHSP1, PFN1, EIF4EBP2, RASAL3, PENK, MYO9B, USF2, HOXA11, CRTC3, SUPT3H, RGS12, DAZAP2, CALM3, POLH,
C19orf25, MED12, PPP1CA, INPP5K, NEIL1, JAML, XYLT1, ARRB2, CLMB, APOBEC4, FEN1, LOC150051, CMTM7, MAP1S, ARL11, CYS1, COL18A1-AS1, CA5B, BORCS6, CD72, ZC3H10, RCBTB2, KDM2B, SLC25A38, SEPTIN9,
CCDC117, POLD1, SCAF1, MOB3A, CRYBG3, HROB, LINGO3, CDT1, RTN4IP1, ZNF142, PML, NUDT22, SMARCC2, BCOR, TBC1D14, EEF2K, GSDME, ZNF687, RELA, BCR, SF3A2, WWC3, RXRB, FLOT2, PIK3CD,
PMCHL1, RNPEPL1, SKAP2, HOXA7, ARPC4, HAUS4, CORO1A, GMFG, TBC1D10C, NRM, IGHD, ABTB1, CTBP1-DT, SUN2, SRCAP, RFC2, PPP2R1A, CHRNB3, RBM15B, LOC643072, ADGRD1, NOG, SHISAL2A, TUBA8, MCM7,
KDM1B, PDLIM1, MED18, ACSS1, UPF1, ARHGAP45, CARD11, LOC100507391, FIBP, BAHD1, METTL22, SPINK2, SLC6A3, GRAMD4, DOT1L, IL12RB2, ZNF831, LEF1, SIRT6, SREBF2, SIPA1, NSUN5, YPEL1, PKNOX1, KAZALD1,
HIRIP3, PPP2R5A, MYO7B, NRL, ZER1, RBM12, POU1F1, LGALS9, GPSM3, PRMT2IP, CDCA7, RAD51D, TXNDC12, AKR1A1, LINC00051, CARMIL2, AIP, MMP11, MVB12A, CCDC61, HNRNPF, C9orf40, HNRNPUL1, HASPIN, SMG6,
JADE3, KAT5, PDE6G, FANCG, RYBP, VAT1L, GNG7, MAP3K1, CLEC2D, MED20, PCDH9, IGLV9-49, ABHD17B, ARHGDIA, HVCN1, TAPT1, ATXN2L, CASP2, CPEB2, AFF3, SGSM3, TTLL1, TICRR, CDCA8, KBTBD4,
KLHDC4, WNT9B, FLT3, SAMD1, A1BG-AS1, CFAP73, ACTL9, NCKIPSD, FZR1, RAG2, IKZF1, TLN1, IGHV3-23, PTPN9, MEF2C, HOXA6, ALDH16A1, DDX54, RAVER1, MROH9, ATN1, HPS6, SHQ1, PSMB10, ZNF71,
NELFB, MYO1G, ARHGAP9, MEFV, HNRNPL, CCL25, MEIS1, TMEM175, IMP3, RFWD3, WFDC11, ARHGEF1, PYGO2, HUWE1, SDK2, IFT27, GTSE1, HLA-DMA, ZNF747, TNFRSF13C, NPY, SCML4, SEPTIN1, CYFIP2, ABHD15,
PARP1, NCAPH, KRI1, SNX17, LOC100286925, TCF12, MLXIP, HMHB1, SIT1, SNRNP40, CD52, H3C7, KLHDC3, PPP3CC, KIF22, GMEB1, DCAF15, KDM3B, C16orf86, ATXN7L2, KCNJ2, NCF4, CD79A, UBE2I, CHI3L2,
C19orf81, GPR82, THBS4, CIAO3, TP73, ANKLE1, SF3A1, RAB8A, SLC25A11, HAUS8, NUP188, NDRG4, MARF1, MTHFSD, ASMTL, MCM3, BTBD2, CFAP107, ORC1, CIMIP4, ASB16-AS1, CD38, HSH2D, CD74, DCAF11,
POLR2A, CLECL1, NECTIN1, PLA2G2E, LOC100506585, FGD5, SIGLEC17P, MRM1, IDH2, FMNL3, PARP16, DOCK6, LIPE, RIOX2, H4C6, GLT1D1, MIXL1, PLEKHO1, INTS15, NCAPH2, EXOC3, CENPH, GTPBP3, SP1, PAN3,
XTBD1, GORASP1, ZBED4, NKD2, IFITM2, KLRC4, IGHV4-31, RERE, WEE1, TTC28, MED9, NARF, BANK1, APOBEC3G, PDCD7, USP19, UTS2R, LTB4R2, ANGPTL6, INPP5B, SH3TC1, IL16, EP400, CFAP119, EDC4,
IGLL1, MACROH2A1, DNM2, ISM1, PRKACA, TMEM102, GPR132, MSH6, MDC1, TCEANC2, XPNPEP2, MAN1C1, TTC21A, LOC730236, PTPRE, TLNRD1, FBXO46, HLA-DQB1, FBXL5, RIPK3, BRPF1, SLC43A2, LOC283194, GNAI2, TNF,
UBXN10, TTC7A, PHRF1, LTB, KCTD5, GNA12, CNPY3, FAAP100, RASD1, LRCH4, MKI67, ZSCAN2, UBAP2L, STK10, VEGFB, SEMA4D, ACLY, TFAP4, GZMA, IL3RA, UBA1, AP1M1, PLEKHG2, ZCCHC7, GINS2,
VPS18, GUCD1, GPANK1, CABIN1, TRABD, MTMR10, NFATC1, LOC100505710, ZC3H4, CLRN1-AS1, LOC100130100, STK11IP, DUSP7, MPST, ACSF3, AMIGO3, ARHGEF2, TRAPPC12, ANKMY1, BEND5, MIF4GD, FMNL1, VHL, CD22, R3HDML,
ICAM2, TTF1, ACRBP, CDC45, H1-10, LRRC27, LRFN2, E2F4, LOC728175, PHLPP1, DNAI2, DDX41, MCM4, RPA2, NUP210, ZNF282, SHKBP1, TCL6, TACC3, SLX4, PPP5C, COPS7B, CCNDBP1, FLNB-AS1, ATG4D,
STX5, PITHD1, S1PR4, MBNL1, STK38, SMARCD1, LOC81691, WDTC1, SNRPA, PSMB8, ARPP21, EBF1, MEN1, RGS9BP, PKMYT1, TLE5, PDZD7, RNPS1, DGKD, PPY, ARHGAP17, DCK, ALYREF, FNBP1, ZNF101,
TRAPPC1, ACAP1, DIPK1B, TMEM121, LIG1, HOPX, ZNF521, TNFRSF13B, EVL, BCL7A, RFC5, ZNF718, NICN1, PIK3AP1, GLYR1, LOC285095, NBEAL2, IL17RA, LILRA2, SPINDOC, NLRC3, VRK3, MAST3, MEF2D, MXD3,
HIF1AN, PPIL2, SCARF1, RANBP3, SMIM24, RAB11B, PMCH, AURKB, PTPN6, TBC1D10B, USP11, SLC66A2, IL2RG, DERL3, DARS1, SRSF2, MYD88, WIPF1, CSNK2B, FEM1A, LILRB2, ODF2, CAMK2D, TRAF3IP2, PIK3C2B,
TNNI2, PPP1R16B, PLEKHG3, CCDC88B, LSM7, TRIM21, TEC, RMND5B, C16orf78, CD53, ZNF318, HOXA5, CCNA2, INSIG1, RIPOR2, PHKG2, ITPKA, DHX30, UNC45A, GPR65, DALRD3, CLEC11A, RTF1, MPND, PKN1,
CRMA, MAPKAPK2, SRRM1, SYK, CTCF, TAOK2, PXK, ARHGAP19, LGR5, CDK2, LOC100652999, UBALD1, KLC2, KANK3, DPF2, TRPT1, RTN2, RPAP1, TUT1, DENND3, ACTR1B, APOBR, NPY4R, E2F1, NMUR1,
ACTL7B, SPI1, RAD51B, RGS19, ZIK1, TGFBR2, HMCES, LOC100130458, BAP1, CLIC1, FCRL1, CCDC69, ARHGAP4, LTA, G6PC2, HHEX, ZCCHC3, YJU2, WWP2, KHNYN, WDR6, CABLES2, CFL1, PTPN23, PPIE,
HEPACAM, NKG7, TBC1D25, LOC648987, GRM4, RIOX1, LINC02909, LOC374443, PITPNA, DNAJC14, ZNF324B, SRR, MAZ, PTPN5, TMPO, TEDC2, ELOA2, SP2, TTC39C, SLBP, FGD2, PCYT2, SNX1, RIN3, FAM216B,
NSMCE3, PTTG1, SATB1, LOC340107, IER2, PRKCE, IQCF1, BAG6, ITPRIPL1, KANSL3, LINC00324, CMTM2, NFATC3, RCC2, PRDM2, ARID5A, MOB2, VPS26B, RERGL, POC1A, ZSCAN10, ATP2A1, GPATCH3, WDR24, CRMP1,
LGALS13, RBM38, CARM1, LOC100130503, CNOT8, ESYT1, MCM3AP, CDHR3, RPL13, CHMP6, GAS7, SPEN, ZNF619, C12orf57, PHF12, HLA-DRB1, IGHV1-69, UBALD2, RNF123, PPM1F, TRPM2, FXYD7, ABHD16B, HLA-E, RRP8,
ARMC6, MDN1, RAPGEF1, VMA22, RPS6KA1, H4C13, MFSD6L, CHFR, HTR1F, TMEM109, TTC9, CENPM, ARAF, IDI2-AS1, TUBA4B, LINC00092, TERF2, IGLV7-43, PCDHGC3, CD1A, GRAMD1A, GBP4, LOC100506374, MED16, TXLNA,
NDE1, INTS11, C1QTNF7, GSK3A, SELENOO, TOP2B, GHSR, ZNF296, FLI1, OR2F1, ACSL1, RPL37A, RPA1, VPS39, DENND1A, FUBP1, FAM151A, DENND1C, NFYC, MAP2K7, BCL2L12, C12orf75, PRF1, ST8SIA5, FHOD1,
ZNF319, RAD54L, B3GALT4, PER3P1, ARHGAP30, FUOM, SSBP2, AK2, MTA1, HENMT1, IGHM, KMT5A, CHTF8, LOC100129034, PPP3CB, DHX8, KIF17, NLRP3, POM121L2, NEU3, BACH2, TREH

Low expression (308):
EHBP1, PLA2G12A, ALS2, GTF3C3, RALGAPA1, DYNC1LI2, ST7, CLDN12, FBXO9, DHX57, WASL, FNDC3B, TMTC3, TMEM94, MAP4K3, PRKAB2, EVI5, MORN2, PKN2, TNPO1, ATP2C1, SLC7A11, FKBP14, PIK3C2A, KCTD3,
MOSMO, MALAT1, NEDD4, SCFD1, UAP1, VPS54, DMXL2, VN1R2, ODR4, DNAJC25, LAMP2, YIPF6, PGAP1, GCFC2, VPS45, NPHP3, IL12A, NFAT5, DNAJC10, PRMT9, DYNLT3, ARRDC3, TET2, HEMK2, VPS8,
TAX1BP1, PTPRO, PLEKHA5, AIG1, ITGAV, SUCO, ZNF449, FNIP2, GOLGA4, SLC19A2, NUDT9, KIF3B, LOC100506473, ZFYVE16, ACVR2A, PLEKHA8, SMAD1, MAPK6, FNIP1, ENAH, LOC100507547, POMGNT2, EXD2, ASH1L, FCHO2,
DNAJC2, EXT1, GOLGB1, PGM3, HSPA4L, HIVEP1, ACCS, CCDC47, SLC30A7, CEP290, ACP6, BLZF1, ESF1, ERGIC2, AFF4, LACTB, ZBTB8A, JMY, WDR11, ZMPSTE24, CFAP69, ADAMTS9-AS1, HSP90B1, ZNF12, HECTD2,
FAM174A, DYNC2LI1, BDP1, IGIP, SLC35A3, BMPR2, PGGT1B, PLS1, ZZZ3, DLG5, LHCGR, DYRK4, CCDC112, LRRC7, HNRNPLL, PTPN4, ATP6V0A1, RINT1, PKP4, ITSN1, EMC2, RNF13, CFAP68, COQ3, PURA,
ZBED3, ASB13, DHX29, TBC1D9, TANC1, MAP4K5, LOC100130964, TRMT5, PFN2, ZDHHC17, MFSD8, CLTC-IT1, TPMT, TTC8, NRBP2, ADGRA3, FRS2, IL6ST, CPEB4, FAN1, AGK, TSPAN6, ALG2, ATP1B1, FKTN,
SLK, TMEM39A, GCNT7, EPN2, TAF1D, ATG14, RXYLT1, ACP2, KIF21A, PSMD12, AK4, PRDM4, OTUD7B, C1orf53, UNC50, WWP1, LRRTM2, TMEM161B, CFAP20DC, BMAL2, BLVRA, GABRR1, RARS1, TANK, NCOA1,
RABGGTB, SPIRE1, TRIQK, PFDN4, NBR1, CAPN2, ZNF507, YIPF5, RASAL2, TYW5, ERLEC1, ITPRIPL2, EIF2AK4, LOC401176, GOLT1B, CCDC43, STXBP4, KIF3A, ITPRID2, SEC62, GOLGA5, KLHL20, TMEM54, CUL5, CKAP4,
LRRFIP2, ETF1, EPB41L5, SLC38A6, TMEM9, RBFOX2, LRRC37A3, HOMER1, DSTYK, ANKRD12, TRAPPC6B, RBAK, RBM41, TMEM67, TCHH, MIR3682, AKAP19, MINPP1, PERP, PPIG, GPHN, WDFY3, NAB1, ZDHHC9, KMT5B,
ASPH, FASTKD2, POGLUT2, NENF, ZNF660, GRIN2D, LUC7L3, AZI2, PCNX2, AUH, TUBB2A, ABHD17C, KLF3, MBIP, XPR1, LGALSL, MIR9-2HG, SLC30A9, YAE1, CPNE3, C3orf52, NDFIP2, ST7-AS1, SLC39A7, ANKIB1,
DST, ERVK13-1, TAF2, RPS6KC1, EPPIN, SLC31A1, ZBED6, NUDT19, NDP, ARHGAP12, ZFAND1, KTN1, TOR1AIP2, SLC49A4, SCGB1A1, EMC7, MRPL32, TUFT1, PDLIM5, ATRX, NDUFS4, COLEC12, RYK, NQO2, RANBP2,
POLR1HASP, TEAD1, DPH6, ABHD5, ZNF334, ITCH, UBE2W, SRXN1, GLCE, ENTPD6, ZNF281, KRIT1, RHPN2, TUBG2, GOLM1, RAPH1, DUSP11, TCEAL9, MACIR, METTL8, RAB23, HGSNAT, PWWP3B, COPB2, TCEAL4,
CENATAC, SDC4, ETV2, DHX32, ATP1B2, DCUN1D4, SLC31A2, HES1

Set: KOPN8
cell line derived from haematopoietic_and_lymphoid_tissue (Cancer Cell Line Encyclopedia)
